Organism: Mus musculus
Source: miEAA, miRBase Seed family mature

microRNAs (1):
mmu-miR-382-3p

microRNA set: CAUUCAC
